Compound: PD227463
Species: Homo sapiens
Database: Probes & Drugs

Targets (6):
- ALDH1A1 (aldehyde dehydrogenase 1 family member A1): biochemical pActivity 4.9
- CYP2C19 (cytochrome P450 family 2 subfamily C member 19): biochemical pActivity 4.85
- CYP3A4 (cytochrome P450 family 3 subfamily A member 4): biochemical pActivity 5.0
- MAPT (microtubule associated protein tau): biochemical pActivity 4.5
- NPSR1 (neuropeptide S receptor 1): biochemical pActivity 5.4
- PTPN11 (protein tyrosine phosphatase non-receptor type 11): biochemical pActivity 5.35
